# Charcot-Marie-Tooth disease dominant intermediate G

Organism: Homo sapiens
Source: Alliance of Genome Resources disease annotations
Evidence codes: IAGP association of genotype and phenotype

A Charcot-Marie-Tooth disease intermediate type that has material basis in heterozygous mutation in the NEFL gene on chromosome 8p21.

Associated genes (1):
- NEFL (neurofilament light chain): implicated, IAGP

Identifier: DOID:0080294
Parent terms: is a Charcot-Marie-Tooth disease intermediate type; is a autosomal dominant disease
